Organism: Gallus gallus
Source: Gene Ontology annotations
Aspect: molecular function
Evidence codes: IBA biological aspect of ancestor; IEA electronic annotation

Genes annotated directly (3):
- KDELC1 (KDEL motif containing 1): enables, IEA
- KDELC2 (KDEL motif containing 2): enables, IEA
- POGLUT1 (protein O-glucosyltransferase 1): enables, IBA; IEA

Further genes annotated to more specific terms (8):
ALG5, B3GLCT, GYG1, GYG2, GYS2, UGCG, UGGT1, UGGT2

GO term: UDP-glucosyltransferase activity
Catalysis of the transfer of a glucosyl group from UDP-glucose to an acceptor molecule.
Identifier: GO:0035251
Parent terms: is a UDP-glycosyltransferase activity; is a glucosyltransferase activity
Child terms with annotated genes: UDP-glucose:glycoprotein glucosyltransferase activity (2); alpha-1,4-glucan glucosyltransferase (UDP-glucose donor) activity (1); dolichyl-phosphate beta-glucosyltransferase activity (1); ceramide glucosyltransferase activity (1); glycogenin glucosyltransferase activity (2); O-fucosylpeptide 3-beta-glucosyltransferase activity (1)
